Curated Gene Ontology annotations of one organism
Evidence codes: ISS sequence or structural similarity

mitochondrial inner membrane (cellular component, GO:0005743)
- MT-CYB (Cytochrome b): located in, ISS

Organism: Trinomys setosus
